Organism: Rattus norvegicus
Source: Gene Ontology annotations
Aspect: molecular function
Evidence codes: IEA electronic annotation; IPI physical interaction; ISO sequence orthology

Genes annotated directly (3):
- Arrb1: enables, IPI with UniProtKB:Q8N5I2 PMID:23886940; IEA; ISO
- Arrb2: enables, IPI with UniProtKB:Q8N5I2 PMID:23886940; IEA
- Creb1 (cAMP responsive element binding protein 1): enables, IPI with Arrb1 PMID:21223624

Genes annotated directly: enables, ISO (5):
Gpr62, Ffar4, Gpr135, Chrm2, Drd1

Genes annotated directly: enables, IEA; ISO (4):
- Gpr61 (G protein-coupled receptor 61)
- Arrdc1
- Itch (itchy E3 ubiquitin protein ligase)
- Slc9a5 (solute carrier family 9 member A5)

GO term: arrestin family protein binding
Binding to a member of the arrestin family, proteins involved in agonist-mediated desensitization of G protein-coupled receptors.
Identifier: GO:1990763
Parent terms: is a protein binding
